# retinoic acid binding

Organism: Macaca mulatta
Source: Gene Ontology annotations
Aspect: molecular function
Evidence codes: IBA biological aspect of ancestor; IEA electronic annotation

Binding to retinoic acid, 3,7-dimethyl-9-(2,6,-trimethyl-1-cyclohexen-1-yl)-2,4,6,8-nonatetraenoic acid.

Genes annotated directly (4):
- CRABP1 (cellular retinoic acid binding protein 1): enables, IBA
- CYP27C1 (cytochrome P450 family 27 subfamily C member 1): enables, IBA
- CRABP2 (cellular retinoic acid binding protein 2): enables, IBA; IEA
- NR2F2 (nuclear receptor subfamily 2 group F member 2): enables, IBA; IEA

Genes annotated directly: enables, IEA (8):
- UGT1A1 (UDP glucuronosyltransferase 1 family, polypeptide A1)
- RARA (retinoic acid receptor alpha)
- CYP26B1 (cytochrome P450 family 26 subfamily B member 1)
- RXRA (retinoid X receptor alpha)
- FABP5 (fatty acid binding protein 5)
- CYP26A1 (cytochrome P450 family 26 subfamily A member 1)
- CYP26C1 (cytochrome P450 family 26 subfamily C member 1)
- CYP2W1 (cytochrome P450 family 2 subfamily W member 1)

Identifier: GO:0001972
Parent terms: is a retinoid binding; is a monocarboxylic acid binding
